Burkholderia pseudomallei 1106a: curated Gene Ontology annotations
Source: UniProt-GOA
Evidence codes: ISS sequence or structural similarity

L-tryptophan 2,3-dioxygenase activity (molecular function, GO:0004833)
- kynA (Tryptophan 2,3-dioxygenase): enables, ISS

arylformamidase activity (molecular function, GO:0004061)
- kynB (Kynurenine formamidase): enables, ISS

heme binding (molecular function, GO:0020037)
- kynA: enables, ISS

protein homodimerization activity (molecular function, GO:0042803)
- hemF (Oxygen-dependent coproporphyrinogen-III oxidase): enables, ISS

transaldolase activity (molecular function, GO:0004801)
- tal (Transaldolase): enables, ISS

L-tryptophan catabolic process (biological process, GO:0006569)
- kynB: involved in, ISS
- kynA: involved in, ISS
